SFXN4
Homo sapiens, miEAA, miRTarBase mature

microRNAs (19):
- hsa-miR-1245a
- hsa-miR-128-3p
- hsa-miR-144-3p
- hsa-miR-216a-3p
- hsa-miR-27a-3p
- hsa-miR-27b-3p
- hsa-miR-3606-5p
- hsa-miR-362-5p
- hsa-miR-3672
- hsa-miR-3681-3p
- hsa-miR-4524a-3p
- hsa-miR-4524b-3p
- hsa-miR-500b-5p
- hsa-miR-501-5p
- hsa-miR-513a-5p
- hsa-miR-6864-3p
- hsa-miR-8062
- hsa-miR-8079
- hsa-miR-921
